autosomal recessive Robinow syndrome
Drosophila melanogaster, Alliance of Genome Resources disease annotations

A Robinow syndrome characterized by autosomal recessive inheritance of severe skeletal dysplasia characterized by dysmorphic facial features, including frontal bossing, hypertelorism, and broad nose, short-limbed dwarfism, vertebral segmentation, and genital hypoplasia that has material basis in homozygous or compound heterozygous mutations in the ROR2 gene on chromosome 9q22.

Identifier: DOID:0060764
Synonyms: costovertebral segmentation defect-mesomelia syndrome; COSTOVERTEBRAL SEGMENTATION DEFECT WITH MESOMELIA; RRS
Parent terms: is a autosomal recessive disease; is a Robinow syndrome; is a Maxillofacial Abnormalities
Evidence codes: IEA electronic annotation

Associated genes (3):
- esn (espinas): implicated via orthology, IEA based on Prickle1 (Mmu)
- pk (prickle): implicated via orthology, IEA based on Prickle1 (Mmu)
- Ror (Ror): implicated via orthology, IEA based on ROR2 (Hsa), Ror2 (Mmu)
